Organism: Homo sapiens
Source: Enrichr library HuBMAP ASCTplusB augmented 2022
Set type: marker genes of a cell type
Resource: https://hubmapconsortium.github.io/ccf-asct-reporter/

Genes (103):
CD34 CD36 PECAM1 RP11-270B14.1 RP11-270C12.3 RP11-270F18.2 RP11-270L13.1 RP11-270M14.1 RP11-271C24.3 RP11-271K11.1 RP11-271K11.5 RP11-271K11.6 RP11-272G22.1 RP11-272G22.2 RP11-272G22.3 RP11-272J7.6 RP11-272L13.2 RP11-272L13.4 RP11-272M24.2 RP11-272P10.3 RP11-273P3.1 RP11-274B18.3 RP11-274B21.1 RP11-274B21.12 RP11-274B21.13
RP11-274B21.2 RP11-274B21.3 RP11-274B21.4 RP11-274B21.5 RP11-274E6.1 RP11-274E7.1 RP11-274E7.2 RP11-274J15.2 RP11-281B1.2 RP11-281H11.2 RP11-281J9.1 RP11-281O15.2 RP11-281O15.5 RP11-281O15.7 RP11-281P11.1 RP11-282M16.1 RP11-282M24.1 RP11-283C24.2 RP11-284B18.3 RP11-284H12.1 RP11-284L19.1 RP11-285A15.1 RP11-285M22.2 RP11-286B5.1 RP11-286H14.1
RP11-286H14.2 RP11-286H14.4 RP11-286N22.8 RP11-287D1.3 RP11-287F9.1 RP11-287J9.1 RP11-288C17.1 RP11-288C17.3 RP11-288D15.1 RP11-288E14.2 RP11-288G3.3 RP11-288G3.4 RP11-288H12.3 RP11-288K12.1 RP11-289A15.1 RP11-289E15.1 RP11-289I10.2 RP11-289I10.3 RP11-289K10.1 RP11-28B23.1 RP11-28O3.1 RP11-28P17.3 RP11-290D2.5 RP11-290H9.2 RP11-290I21.2
RP11-290L1.4 RP11-290L1.6 RP11-290L1.7 RP11-290L7.3 RP11-290L7.5 RP11-290O12.1 RP11-290P14.2 RP11-291C6.1 RP11-291H24.1 RP11-291L19.1 RP11-291L22.9 RP11-291O7.1 RP11-292B8.2 RP11-292I17.1 RP11-292K15.1 RP11-292K15.2 RP11-293A21.2 RP11-293B20.2 RP11-293B7.1 RP11-293D9.2 RP11-293F5.8 RP11-293G6__B.8 RP11-293I14.2 RP11-293K19.1 RP11-294C11.1
RP11-294C11.10 RP11-294C11.11 RP11-294C11.3

Gene list: Capillary Endothelial cell - Large Intestine
